microRNA set: chrX 72261031 72262308
Species: Mus musculus
Database: miEAA, miRBase Cluster precursor

microRNAs (2):
mmu-mir-224, mmu-mir-452
